# negative regulation of extrinsic apoptotic signaling pathway in absence of ligand

Organism: Sus scrofa
Source: Gene Ontology annotations
Aspect: biological process
Evidence codes: IEA electronic annotation

Any process that stops, prevents or reduces the frequency, rate or extent of extrinsic apoptotic signaling pathway in absence of ligand.

Genes annotated directly: involved in, IEA (8):
CSF2, GATA1, GDNF, IFI6, RIPK1, TERT, TNF, UNC5B

Identifier: GO:2001240
Synonyms: negative regulation of extrinsic apoptotic signalling pathway in absence of ligand
Parent terms: is a negative regulation of signal transduction in absence of ligand; is a negative regulation of extrinsic apoptotic signaling pathway; is a regulation of extrinsic apoptotic signaling pathway in absence of ligand
Regulates: negatively regulates extrinsic apoptotic signaling pathway in absence of ligand
